GO term: dihydrolipoyl dehydrogenase (NADH) activity
Species: Canis lupus familiaris
Database: Gene Ontology annotations
Description: Catalysis of the reaction: N(6)-[(R)-dihydrolipoyl]-L-lysyl-[protein] + NAD+ = N(6)-[(R)-lipoyl]-L-lysyl-[protein] + NADH + H+.
Identifier: GO:0004148
Parent terms: is a oxidoreductase activity, acting on a sulfur group of donors, NAD(P) as acceptor
Aspect: molecular function
Evidence codes: IBA biological aspect of ancestor; IEA electronic annotation; ISS sequence or structural similarity

Genes annotated directly (1):
- DLD (dihydrolipoamide dehydrogenase): enables, IEA; IBA; ISS
